# ABI1

Organism: Homo sapiens
Source: miEAA, NPInter mature

microRNAs (65):
- hsa-miR-103a-2-5p
- hsa-miR-1183
- hsa-miR-126-3p
- hsa-miR-1283
- hsa-miR-138-1-3p
- hsa-miR-144-3p
- hsa-miR-148b-3p
- hsa-miR-151a-3p
- hsa-miR-154-3p
- hsa-miR-181a-3p
- hsa-miR-181b-5p
- hsa-miR-181c-3p
- hsa-miR-181d-5p
- hsa-miR-188-3p
- hsa-miR-196b-3p
- hsa-miR-200b-3p
- hsa-miR-2054
- hsa-miR-208b-3p
- hsa-miR-218-2-3p
- hsa-miR-224-3p
- hsa-miR-299-3p
- hsa-miR-29b-2-5p
- hsa-miR-300
- hsa-miR-302b-3p
- hsa-miR-302c-3p
- hsa-miR-302f
- hsa-miR-3123
- hsa-miR-3136-5p
- hsa-miR-3163
- hsa-miR-32-3p
- hsa-miR-340-3p
- hsa-miR-379-3p
- hsa-miR-381-3p
- hsa-miR-4262
- hsa-miR-4266
- hsa-miR-4277
- hsa-miR-4282
- hsa-miR-4290
- hsa-miR-4305
- hsa-miR-4310
- hsa-miR-486-3p
- hsa-miR-491-3p
- hsa-miR-493-3p
- hsa-miR-499a-3p
- hsa-miR-513a-3p
- hsa-miR-515-3p
- hsa-miR-519e-3p
- hsa-miR-522-3p
- hsa-miR-545-3p
- hsa-miR-548u
- hsa-miR-549a-3p
- hsa-miR-552-3p
- hsa-miR-568
- hsa-miR-570-3p
- hsa-miR-578
- hsa-miR-580-3p
- hsa-miR-584-5p
- hsa-miR-600
- hsa-miR-629-3p
- hsa-miR-633
- hsa-miR-643
- hsa-miR-664a-3p
- hsa-miR-889-3p
- hsa-miR-936
- hsa-miR-943
